Set: foxa3
Organism: Homo sapiens
Source: Harmonizome dataset GeneRIF Biological Term Annotations
Set type: biological term
Association: gene-biological term associations from literature-supported statements describing functions of genes
Measurement: association by literature curation
forkhead box A3. This gene encodes a member of the forkhead class of DNA-binding proteins. These hepatocyte nuclear factors are transcriptional activators for liver-specific transcripts such as albumin and transthyretin, and they also interact with chromatin. Similar family members in mice have roles in the regulation of metabolism and in the differentiation of the pancreas and liver. The crystal structure of a similar protein in rat has been resolved. [provided by RefSeq, Jul 2008] (NCBI Entrez Gene Database, 3171)

Genes (3):
FOXA3, H3C6, FOXA1
